Phenotype: enhanced behavioral response to amphetamine
Species: Rattus norvegicus
Database: Rat Genome Database, Mammalian Phenotype annotations
Description: increased sensitivity to amphetamine resulting in a behavioral response, such as induced hyperactivity or stereotypic behavior, or decreased dosage threshold for the appearance of the behavioral response
Identifier: MP:0030585
Synonyms: enhanced behavioural response to amphetamine
Parent terms: is a abnormal behavioral response to amphetamine

Genes whose perturbation gives this phenotype (2):
- Adgrl3 (adhesion G protein-coupled receptor L3): PMID:31176715
- Nr4a1 (nuclear receptor subfamily 4, group A, member 1): PMID:29530712
